mGluR3 modulator-1
Homo sapiens, Probes & Drugs

Targets (4):
- ALDH1A1 (aldehyde dehydrogenase 1 family member A1): biochemical pActivity 4.45
- AMPC: biochemical pActivity 6.2
- KDM4E (lysine demethylase 4E): biochemical pActivity 4.5
- POLB (DNA polymerase beta): biochemical pActivity 5.4
